# positive regulation of B cell receptor signaling pathway

Organism: Sus scrofa
Source: Gene Ontology annotations
Aspect: biological process
Evidence codes: IBA biological aspect of ancestor; IEA electronic annotation

Any process that activates or increases the frequency, rate or extent of signaling pathways initiated by the cross-linking of an antigen receptor on a B cell.

Genes annotated directly (4):
- CD81 (CD81 molecule): involved in, IEA
- NFAM1 (NFAT activating protein with ITAM motif 1): involved in, IEA
- PRKCH (protein kinase C eta): involved in, IEA
- STAP1 (signal transducing adaptor family member 1): involved in, IBA; IEA

Identifier: GO:0050861
Synonyms: positive regulation of B cell receptor signalling pathway; positive regulation of B lymphocyte receptor signaling pathway; positive regulation of B lymphocyte receptor signalling pathway; positive regulation of B-cell receptor signaling pathway; positive regulation of B-cell receptor signalling pathway; positive regulation of B-lymphocyte receptor signaling pathway
Parent terms: is a regulation of B cell receptor signaling pathway; is a positive regulation of antigen receptor-mediated signaling pathway
Regulates: positively regulates B cell receptor signaling pathway
